lipid kinase activity
Macaca mulatta, Gene Ontology annotations

Catalysis of the phosphorylation of a simple or complex lipid.

Identifier: GO:0001727
Parent terms: is a kinase activity
Child terms with annotated genes: ceramide kinase activity (2); ATP-dependent diacylglycerol kinase activity (11); sphingosine kinase activity (2); phosphatidylinositol kinase activity (24)
Aspect: molecular function
Evidence codes: IBA biological aspect of ancestor; IEA electronic annotation

Genes annotated directly (3):
- CERKL (ceramide kinase like): enables, IBA
- PIK3C2B (phosphatidylinositol-4-phosphate 3-kinase catalytic subunit type 2 beta): enables, IEA
- AGK (acylglycerol kinase): enables, IEA

Further genes annotated to more specific terms (36):
A0A5F8A3Q1, ATM, CERK, DGKA, DGKB, DGKD, DGKE, DGKG, DGKH, DGKI, DGKK, DGKQ, DGKZ, HOGA1, PI4K2A, PI4K2B, PI4KA, PI4KB, PIK3C2A, PIK3C2G, PIK3C3, PIK3CA, PIK3CB, PIK3CD, PIK3CG,
PIK3R6, PIKFYVE, PIP4K2A, PIP4K2B, PIP4K2C, PIP5K1A, PIP5K1B, PIP5K1C, PIP5KL1, SPHK1, SPHK2
